Organism: Homo sapiens
Source: Harmonizome dataset Pathway Commons Protein-Protein Interactions
Set type: interacting protein
Association: protein-protein associations from low-throughput or high-throughput protein-protein interaction data
Measurement: association by data aggregation

Genes (213):
PKP2, ATM, SAMD4B, ABRAXAS2, USP14, TBC1D22A, KLC4, CYFIP2, PLEKHA5, TP53BP2, TPD52L1, PTPN13, UBC, CRTC2, TBC1D4, AGAP3, RALGPS2, MARK1, KIF1C, DOCK7, PFKFB2, USP54, PAK4, MARK3, KLC2,
ZNF207, NELFB, YWHAB, DDX6, DHX38, PPP1CA, RASAL2, VIPAS39, FBXO38, NAV1, HGS, HUWE1, BAD, PPP4C, CRKL, ATF2, YLPM1, PPP2R5D, IRS2, DNMT1, SIPA1L3, CDC42EP1, ZFP36L2, TANC2, PPP4R1,
CDC25C, YWHAG, NR3C1, DCAF4, HNRNPR, BABAM1, TBC1D22B, DOCK11, PPP4R4, MAP3K2, PAAF1, PTPN14, RICTOR, DENND4C, FOXO3, TAF1, CDK2, MCM4, NF1, CRTC3, CDK16, ARHGEF2, YWHAQ, MARK2, MTREX,
CD2AP, PPP2R1A, TTC28, BAIAP2, PPM1G, RAF1, LUZP1, USP8, PPFIBP1, PI4KB, SHKBP1, NCKAP1, TSC2, BLTP3B, PPFIA1, CYLD, GAPVD1, NADK, LARP1, PPP4R3A, GMPS, GTF2I, DENND1A, SF3A1, PUM1,
MAP2K2, AMPD2, PKM, WNK1, EXO1, KIAA0930, PPM1H, HDAC4, CLASP2, GIGYF1, PHLDB2, NELFA, SRP68, CCT4, AKAP1, CCT2, VPS33B, RAB11FIP1, SACK1B, EDC3, CREB1, IRS4, R3HDM1, CDK17, NUP98,
SORBS1, ELAVL1, SHROOM3, SRGAP2, CSNK2A1, CUL1, SKP1, HDAC5, MAST2, TBC1D1, KIF1B, TCP1, SH3PXD2A, BRAF, HLTF, MYC, CEP170, DENND4A, ZCCHC8, CLASP1, SCML2, CCT3, MAP2K1, CCT8, PPP4R2,
RAB11FIP2, SH3RF3, ARAF, PPP4R3B, DMTN, GRIP1, MTMR12, BABAM2, CCT5, PLEKHA7, REEP4, HDAC1, MCM5, LIMA1, R3HDM2, USP7, EIF4E2, RTKN, ABLIM1, TRIP12, EPB41L3, NCKIPSD, USP19, FBXW7, KSR1,
STK3, CCT6A, LMO7, KIF3A, SH3RF1, RAE1, TBC1D5, RAPGEF6, YWHAH, SORBS2, MCM6, MAPK3, MCMBP, TRIM32, HDAC7, GLYATL3, PPIL4, PARP8, CHEK1, BUB3, BRCC3, EIF4B, MAX, GIGYF2, CCT7,
SAMD4A, STAM, IGBP1, YWHAZ, CEP170B, PIK3C2A, YWHAE, TRIM28, KIAA1671, CBL, CAMKK1, CDK18, GARRE1

Gene set: CCDC6
coiled-coil domain containing 6. This gene encodes a coiled-coil domain-containing protein. The encoded protein is ubiquitously expressed and may function as a tumor suppressor. A chromosomal rearrangement resulting in the expression of a fusion gene containing a portion of this gene and the intracellular kinase-encoding domain of the ret proto-oncogene is the cause of thyroid papillary carcinoma.[provided by RefSeq, Sep 2010] (NCBI Entrez Gene Database, 8030)
Link: http://www.ncbi.nlm.nih.gov/gene/8030
